Organism: Homo sapiens
Source: DSigDB
Evidence: text mining of abstracts

Genes named with it (6):
- TSACC (TSSK6 activating cochaperone): PMID 24759689, 24470271, 20576686, 22633408, 19854913, 24021277
- SLC5A6 (solute carrier family 5 member 6): PMID 23578027, 22420308, 22420308, 23104561, 23104561, 20599968
- VNN2 (vanin 2): PMID 24900746, 20018163, 20018163, 22155241, 23978960, 23978960
- ATP8A2 (ATPase phospholipid transporting 8A2): PMID 20059543, 21904030, 19533175, 23661699, 24687493, 22052867
- GJA1 (gap junction protein alpha 1): PMID 23152917, 24316510, 22912811, 22221393, 22221393, 22692681
- TNFAIP1 (TNF alpha induced protein 1): PMID 23825639, 20191252, 21669602, 24693714, 20417877, 21669601

Compound: CALCIUM DL-PANTOTHENATE
